hydrolase activity, acting on acid anhydrides, in phosphorus-containing anhydrides
Rattus norvegicus, Gene Ontology annotations

Catalysis of the hydrolysis of any acid anhydride which contains phosphorus.

Identifier: GO:0016818
Parent terms: is a hydrolase activity, acting on acid anhydrides
Child terms with annotated genes: pyrophosphatase activity (773); cyclic-GMP-AMP hydrolase activity (2); N6-methyl-(d)ATP hydrolase activity (1); O6-methyl-dGTP hydrolase activity (1); RNA NAD+-cap (NAD+-forming) hydrolase activity (1)
Aspect: molecular function
Further genes annotated only to more specific terms: 762
Evidence codes: IBA biological aspect of ancestor; IEA electronic annotation; ISO sequence orthology

Genes annotated directly (2):
- Fitm1 (fat storage-inducing transmembrane protein 1): enables, IBA
- Nudt1 (nudix hydrolase 1): enables, ISO

Genes annotated directly: enables, IEA (10):
- Blm (BLM RecQ like helicase)
- Brip1 (BRCA1 interacting DNA helicase 1)
- Ddx11 (DEAD/H-box helicase 11)
- Dhx29 (DExH-box helicase 29)
- ENSRNOG00000068893
- Ercc2 (ERCC excision repair 2, TFIIH core complex helicase subunit)
- Hltf (helicase-like transcription factor)
- Nudt14 (nudix hydrolase 14)
- Nudt19 (nudix hydrolase 19)
- Rtel1 (regulator of telomere elongation helicase 1)
